# Thrombocytopenia 11

Organism: Homo sapiens
Source: Rat Genome Database disease ontology annotations
Evidence codes: IAGP association of genotype and phenotype

A syndromic disorder characterized by dysmorphic facial features, multiple congenital anomalies that may involve the heart, brain, genitourinary, endocrine, and/or skeletal systems, chronic and persistent thrombocytopenia, sometimes with leukopenia or anemia, poor growth with microcephaly, hypotonia, and mildly impaired intellectual development or learning disabilities. Caused by heterozygous mutation in the RAP1B gene on chromosome 12q14.

Genes annotated directly (1):
- RAP1B (RAP1B, member of RAS oncogene family): IAGP from ClinVar; IAGP from OMIM; IAGP from ClinVar PMID:12213964; 2 more

Identifier: DOID:9007648
Synonyms: THC11; Thrombocytopenia 11 with multiple congenital anomalies and dysmorphic facies
Parent terms: is a thrombocytopenia; is a Facies; is a Multiple Abnormalities
